Organism: Homo sapiens
Source: Alliance of Genome Resources disease annotations
Evidence codes: IAGP association of genotype and phenotype

Associated genes (1):
- RPS28 (ribosomal protein S28): implicated, IAGP

Disease: Diamond-Blackfan anemia 15 with mandibulofacial dysostosis
A Diamond-Blackfan anemia characterized by Diamond-Blackfan anemia and mandibulofacial dysostosis (micrognathia, downslanting palpebral fissures, submucosal cleft palate or bifid uvula, and malar hypoplasia) that has material basis in heterozygous mutation in the RPS28 gene on chromosome 19p13.2.
Identifier: DOID:0111894
Synonyms: DBA15; RPS28-RELATED CONDITION
Parent terms: is a autosomal dominant disease; is a Diamond-Blackfan anemia; is a Mandibulofacial Dysostosis
